Organism: Mus musculus
Source: Mouse Genome Informatics, Mammalian Phenotype annotations of single-gene genotypes

Genes whose perturbation gives this phenotype (3):
- Fgfr1 (fibroblast growth factor receptor 1): Fgfr1<tm9.1Sor>/Fgfr1<tm9.1Sor> PMID:26341559
- Gas1 (growth arrest specific 1): Gas1<tm1Fan>/Gas1<tm1Fan> PMID:17525797
- Gbx2 (gastrulation brain homeobox 2): Gbx2<tm1.1Mrt>/Gbx2<tm1.1Mrt> PMID:15996652

Phenotype: styloid process hypoplasia
decrease in the number of normal cells in normal arrangement in the styliod process, typically resulting in decreased size
Identifier: MP:0030322
Synonyms: hypoplastic processus styloideus; hypoplastic styloid process; hypoplastic temporal bone styloid process; hypoplastic temporal styloid process
Parent terms: is a abnormal styloid process morphology
